Organism: Homo sapiens
Source: Harmonizome dataset DisGeNET Gene-Disease Associations
Set type: disease
Association: gene-disease associations curated from genetic association studies
Measurement: genetic association by data aggregation from genome-wide association and other genetic association studies

Genes (169):
ABL1, AKAP12, AKT1, ALK, ANXA2, AR, ARG1, ARHGAP26, ARHGEF7, ASXL1, ATN1, BCL11A, BCR, BRAF, CALR, CBFA2T2, CBL, CBLL2, CCR7, CD34, CD38, CD6, CDKN2A, CDKN2B, CDKN2D,
COL11A2, CREB1, CREBBP, CSF2, CSF2RA, CXCR4, CYBB, DNMT1, DNMT3A, DNMT3B, EBI3, EIF4E, ELL, EPHB2, EPO, ETNK1, ETV6, EVPL, EZH2, F9, FANCB, FGFR1, FIP1L1, FLT3, FUT1,
FUT4, GAB2, GATA2, HBG1, HBG2, HIP1, HOXA11, HOXA9, HRAS, IGFBP7, IL10RA, IL18R1, IL1B, IL1R1, IL1RN, IL23A, IL2RG, IL3, IL3RA, IL4, INPP5D, IRF1, IRF2, JAK2, JAK3,
KAT7, KDM1A, KDM6A, KIT, KITLG, KLF1, KMT2A, KRAS, LIN28B, LOC102724594, MAP2K7, MAPK1, MECOM, MEFV, MOGS, MRPL28, MUL1, MVD, MYC, MYH10, MYH9, NACA, NELL2, NF1, NPM1,
NRAS, NRP2, NUP98, NXT1, OPN1LW, OSBP2, PAG1, PARP1, PCBP4, PDE4A, PDGFRA, PDGFRB, PEBP1, PIK3CA, PIK3CB, PIK3CD, PIK3CG, PIK3R1, PIK3R2, PPP1R12C, PPP1R13B, PRKN, PTEN, PTPN11, PTPN6,
RABEP1, RAC2, RAF1, RAG2, RAP1GAP, RARS1, RASA4, REG1A, REL, RET, RIT1, RNASE3, ROS1, RRAS, RRAS2, RUNX1, SCT, SETBP1, SF3B1, SGSM3, SH2B3, SMC1A, SOAT1, SOS1, SPECC1,
SRC, SRSF2, STAT3, STAT5A, STAT5B, SUB1, TEK, TET2, THBD, THPO, THY1, TNF, TNK2, TP53, TRIM33, U2AF1, WAS, ZHX2, ZRSR2

Gene list: Juvenile Myelomonocytic Leukemia
OMIM mapping confirmed by DO. [SN]. (Human Disease Ontology, DOID_0050458)
Link: https://www.disgenet.org/browser/0/1/0/C0349639
